Set: PKN2
Species: Homo sapiens
Database: Harmonizome dataset Pathway Commons Protein-Protein Interactions
Description: protein kinase N2.  (NCBI Entrez Gene Database, 5586)
Link: http://www.ncbi.nlm.nih.gov/gene/5586
Set type: interacting protein
Association: protein-protein associations from low-throughput or high-throughput protein-protein interaction data
Measurement: association by data aggregation

Genes (1529):
FNBP1L, RPS8, OSBPL9, HSP90AB1, DIAPH3, RPL27, CYTH1, BIN1, PPP2R1B, SCAMP3, SURF4, ULK3, PRMT1, CDK1, RBBP5, RUVBL2, SNX12, CHMP4B, ECSIT, HSPA12A, RPLP0, KRT4, SPRYD3, PARVA, DHX15,
YY1, PIGK, CAND1, RPS6KA1, KRT2, TTK, RHOT1, SUB1, RPL13A, TMEM33, CCND1, COPS5, TOM1, EXOC2, SLC25A24, FUBP1, ARF4, MAP2K4, STX16, PDHB, SPTAN1, SFXN1, GPRC5A, SLC30A9, RBX1,
TJP2, PDIA4, SRSF5, VAPB, STARD10, PPP2CA, RPS6KB2, RAB5B, PAK1, RAC1, ATP6V1D, PHGDH, KIF20B, BZW2, ECPAS, NCAPH, SPTBN1, SMC4, EIF2S3, HLA-C, DSG1, TPR, RPS6, RPS24, KNL1,
LBR, MORF4L2, SMARCE1, VAMP3, TP53BP1, AKT1, ZFYVE1, IQGAP3, PPP1CB, PPP1CA, UBE2S, LENG9, PRPF19, RAB9A, SEL1L, RACK1, DRG1, ARHGAP8, NSUN5, SARNP, GTF3C5, VIM, ABCF3, UTRN, ATG5,
SMC2, HLTF, GEMIN6, MTA3, NOLC1, AP1B1, CHGB, TUBB4B, PLK1, SMARCD1, GOPC, CPSF3, ERLIN2, RPN2, STAU1, EWSR1, NUP155, FDFT1, TRRAP, RPS2, MYL6, JAK1, RPS29, RFC5, KEAP1,
HEBP1, SUGT1, RNF17, PLA2G4A, TAF15, MOSPD2, VAMP7, LDHA, ASPSCR1, TRIM21, LGALS4, MET, VIPAS39, ANXA5, DDX47, SEPTIN10, HBS1L, PNN, RING1, KRT9, PLEKHA5, NCOR1, RPS26, KARS1, HSPA9,
SYNJ2BP, CDC73, SCRIB, PLCG1, TSPAN8, UBE2Q1, KIF1A, FAM193B, CHLSN, ARL1, TXLNG, H1-1, NSDHL, SCCPDH, USP8, CALR, SMN2, GOLGA2, COPG1, RPS14, CALCOCO2, GNAS, FHOD1, MSH6, AZI2,
XRCC6, YWHAB, NTPCR, SPEN, GNB3, DDX6, GEMIN5, SNPH, HELLS, TAF12, MAP1B, XPO4, NCAPG, TNPO1, CAT, PRKAA2, THOC2, NF1, SHOC2, STRAP, LGR5, PDLIM7, TTN, RPS19, EXOC6,
GNAI3, ACOT8, HADHB, SIK2, STXBP3, POLR2A, ZWILCH, ANXA1, UBL4A, RPL8, SF3A3, YWHAZ, WDR20, PIGS, WAPL, ZFPL1, SEC61A1, CLINT1, NR2F2, DSC1, LIN7C, GCN1, SEC61B, TANK, RABL6,
VRK1, NFIC, KRT6A, PSMD3, TCEAL4, AFG2A, DGKQ, INTS13, GBF1, EIF3G, SIN3A, MYO6, S100A9, EXOC8, RPL37A, COPB2, XPO7, RPL5, USP12, AP1G1, RPS6KA6, PTP4A1, ACTB, ADRM1, ITGA6,
TRAPPC3, PHB1, ECT2, SNAP23, CISD2, GRIPAP1, PIK3C2B, EIF2B2, ACTN4, MED12, DCTN1, KRT17, CYTH3, AHNAK, RPS3, RASL11A, DOCK1, ANAPC7, NRBP1, COG4, ESYT1, AFG2B, STAM, TUBGCP3, ANXA9,
DNAJA1, NUP153, G3BP2, TNK2, SFT2D3, VAC14, ALB, PLEK2, GNAI1, ATP1A1, SYMPK, ARHGEF2, RAD21, KANSL1, CARD10, CDK4, LRRC47, G6PD, EEF1D, TPD52L2, INTS1, GRIN2C, SNRPE, BABAM1, EXOSC6,
HSDL2, USP9X, RAB6A, CHMP1A, BID, VPS33A, UBA52, UBXN1, RPS18, KRT16, ATP2A2, PHLDB1, DYNC1LI1, AMOT, CHP1, CADPS2, RAB43, H4C6, RPS4X, RALA, RPS9, IARS1, SYNE2, NAP1L1, PTPN1,
KIFC1, YLPM1, DST, PGAM5, CNOT10, BAZ1A, PDK1, CHRM3, DNM1L, AIP, RPL10, GRB2, SFPQ, RPL36, RABAC1, LGALS3, SRSF3, CDC42BPB, IKBKE, ANKRD11, TMED10, UPF1, TUBA1C, RPS11, ALDH3A2,
CDK3, HRNR, NPM1, TCP1, STX17, EIF3I, SHB, CAMKK2, ANP32A, GNB1, NSF, SSRP1, STAMBPL1, LRPPRC, CLIC1, RNF130, EIF2S2, SSUH2, KRT14, SRP14, SRPK1, SEC22B, SMARCC1, EIF3F, DYNC1I2,
RPL22, HSPA4, RHOA, HECW2, ARFGEF2, TIAL1, GTSE1, RAB13, SYNCRIP, HNF4A, PPL, KRT8, GDI2, GSDME, PABPN1, UBE2M, ELF2, KLC4, AGRN, PLRG1, NQO2, ACP1, CPNE3, CUL3, DDX3X,
GRIN3A, RPN1, CDH1, VTA1, SRP19, HMGB1, PPM1A, TNFAIP8, RINT1, FAR2, CDC5L, PABPC4, BCAP31, SEC31B, KLB, CDIPT, RAP2B, PITPNB, KRT73, SF3B1, MAPK8, NELFB, RAB17, PTBP2, BUB3,
POLR3E, AP3B1, IGF2BP1, ADAP1, CSNK2A1, CLASP1, MYO15B, RPL12, CCNT1, ERCC1, ACTL6A, TUBGCP4, VAPA, CS, RNF2, SRSF1, UBC, CAVIN1, ANXA6, PITPNA, CENPV, BRD4, SF3B3, ACAP2, GSPT1,
NIP7, COPZ1, TFG, HDAC5, ATM, AP2A1, STX4, HIRA, GSK3B, SEPTIN14, FAF1, OTUD1, PSMC1, POLR3D, CLTA, RAVER1, EIF3B, HSP90AA1, WASF2, ATRX, MAP2K7, INTS6, ABCD3, TPX2, TRIP13,
PSMD4, HNRNPC, U2SURP, DOCK8, EGFR, SEC23B, PHB2, TCEAL2, RTN3, SNX14, TBK1, GOLPH3, PSEN1, EEFSEC, RAD50, CCT8, CPNE1, RPL19, KRT15, MAP3K2, TOX4, STX5, IGF2BP3, BET1, AP3D1,
CWC15, MARS1, QARS, ARHGEF1, EEF2, WRNIP1, DUSP3, ERGIC3, MAPK7, CACYBP, TRIM24, IPO9, MYO7B, RBM17, ADNP, PSMD13, NAT10, FER, RAD18, CHMP1B, EIF4A1, CSNK2A2, HSPA8, HSP90B1, COG3,
MYBBP1A, HADHA, CAMK2G, CCNB1, TCEAL1, PLA2G4B, KIF2C, DYNLL1, TLN2, LRP10, RPL18A, CNPY3, OXSR1, DSTN, MAPRE1, SRRM2, FAM120A, RPS23, ARF1, ENAH, SMARCC2, KRT18, PDHA1, BRIX1, TJP1,
CKAP5, DDX20, DARS1, ASAH1, ETF1, CDC23, RAP1GDS1, UNC93B1, HSPA6, ADAM10, PRCC, SUPV3L1, EIF4A2, TBL1XR1, VPS25, SRRM1, TUBGCP2, PCBP1, DMAP1, HNRNPH1, PDCD6IP, ATP6V1G1, FRMPD3, HDLBP, VPS33B,
PKP3, GAPDH, PSMC5, KPNB1, COL8A1, SART1, STAG1, SRP54, HSPA5, DIDO1, ACSL5, BCAP29, TAP1, RRAS, DDOST, POTEE, FNTA, KMT2D, PSMC3, OSBP, NELFCD, CLP1, GNAI2, RBBP4, RPS7,
ARFIP1, HLA-H, YBX1, BMP2K, BLM, GTF2I, SWAP70, VASP, GTF3C3, NRAS, CNOT1, PICALM, SMAD4, IPO7, MAP7, DDX46, RBM15, MYO9B, ZC3HC1, DCTN2, MED4, SSX2IP, CHD8, SNX13, SMARCAD1,
PPP1R9B, LDLRAP1, SHROOM3, VPS37B, RPLP1, TANC2, TP53BP2, POLR1B, UBN1, ACBD5, RPL31, PTK2B, CDC20, RPS20, MYH9, MARK1, CAPZA1, RPS21, RARS1, EIF2S1, SNRPD1, PSMD1, LARS1, U2AF1, GSK3A,
CHD1L, NAPG, RAB5A, UBA5, PRKCA, DIAPH1, NAA15, SMARCA2, TAF9, SIK3, CAPZB, FERMT1, RHOT2, INTS3, PFKL, FASN, SEC31A, RPS27, USP48, FBXW5, MTREX, CHERP, EXOC7, WDR48, ITGB1,
PRP4K, UNC45A, SCYL2, ARL6IP1, RBBP7, POGZ, HTT, CCDC50, CAPRIN1, RTCB, XRN2, PIM1, DEPDC7, PBRM1, MAX, EFTUD2, LIMS1, NIBAN2, GTF3C2, TRIM28, RAB35, ARAP1, MAGEE2, PSMA2, MPHOSPH9,
HGS, NR2F6, RPL18, HNRNPUL2, RAB8A, CPT1A, ADD3, RPL4, RPS6KA5, UCHL3, ACTR2, MARK3, AAK1, KRT13, EPB41L2, ETHE1, PSMA4, CHRM5, PLEKHA2, HNRNPAB, NUP107, SMC3, ITPK1, ARL8A, TRMT1L,
DDX42, ARHGEF10L, MYH14, GRIN2B, ANAPC1, NCK1, RRBP1, PLS1, PLEC, GAA, ARCN1, ORC3, SPECC1L, EXOC3, USP7, NACC1, METTL13, PRKCD, LRRC59, EPHA2, APBB1IP, EPB41L3, MLH1, TUBA1B, NONO,
SNAPC4, RPS25, KIF5B, ABCF1, RPS10, HSD17B4, CDKN2AIP, KPNA2, DDX41, SACM1L, ARL2, HLA-B, RAB19, KIF21A, EPS8L2, ARG1, WASL, GRIN2D, POLD1, STAT1, VPS29, SCAMP2, LRCH4, BRD8, COL11A2,
CAMK2D, ZNF24, TNIK, VPS4A, MAP2K3, FLOT1, STAB1, PRKAA1, ATAD3B, RFX5, RAN, PSMD11, USE1, SNRNP200, GTPBP4, GMPS, RPL30, GPS2, TRAP1, MAPKAPK3, LLGL2, CCT3, PTPN9, TAOK1, TUBA4A,
RAB10, FBXO22, ATP6V1H, BLOC1S6, CHD4, USP24, LRWD1, RPL24, TRUB1, AQR, CYTH2, DDX39A, TMED9, VPS28, PRAF2, SCP2, ANLN, LRRC1, RPS28, RPL35A, NUAK1, CAB39, RBM7, DOCK2, PSTPIP2,
RBM14, PPP4R3A, SNF8, HNRNPR, MAD2L1, PLEKHG3, ELAVL1, SMARCB1, ATR, NBN, COPB1, SCAF8, YBX3, HNRNPU, USO1, PRPF6, HNRNPM, RALY, OSBPL10, TBC1D4, FARSA, CHMP5, CDK9, ABR, NACA,
FYTTD1, S100A8, SNRNP40, RPL23A, USP4, RBM4, RPS3A, KRT77, KHDRBS1, PGAM1, GSN, SIGMAR1, ATP5F1A, TPM3, LARP1, HAUS7, API5, HOOK1, KLC2, PRPF4, WDR18, KRT1, MARK2, PTK2, MELK,
ENO1, U2AF2, COPS6, RANGAP1, MAGED2, B3GAT3, ATP6V0C, HDAC1, PUF60, DOCK6, PIK3R4, POLE, RPL11, IPO5, RPS6KA3, PAK4, EIF3L, STXBP5, EIF4G1, MARCKSL1, PSMD12, AURKA, INTS8, RANBP1, RPS5,
GRWD1, GOLGB1, LYZ, PPM1D, ERLIN1, AIMP2, SEPTIN2, OPTN, RALB, UBE2N, LRRC40, BUB1, SDF4, XPO1, SERBP1, KIAA0930, WASHC2A, SMCHD1, RPL6, USP39, GOLIM4, ROCK2, NUP50, SND1, MYOF,
SRP9, PRKAR2A, CKAP4, PRKACA, BTAF1, ILF2, DHX8, RAB21, RFC3, SNUPN, AP1M2, PSMB1, ATP6V1E1, DYNC1H1, RPS16, SURF2, SREK1, STARD5, RXRB, EIF5B, TUBA3E, NOP2, GNA14, SETX, NUF2,
TNK1, FLNA, CPSF2, FANCD2, FEN1, LUC7L2, DDR1, RPL17, CNOT12, TRAPPC4, NIPSNAP1, TGM3, KRT78, THAP1, AURKB, BZW1, TEC, CDC27, LMO7, PKN1, DYNC1LI2, KIF4A, HNRNPD, HIC2, MAPK14,
RPS12, NCK2, APOB, PRPF40A, UCK2, REPS1, LAMP1, MYO18A, RAB11A, CEBPA, KIF2A, RIOK1, PARVB, BAZ1B, GEMIN4, TXLNA, XPO6, CDC42, PARP4, SEPTIN8, TMEM109, STAG2, RHOB, CASP3, STX3,
MAP3K11, TM9SF1, STAT3, TAGLN2, MACF1, ALYREF, SQOR, ZBTB7C, DTYMK, PSMB4, HIP1R, HCFC1, TUBB3, YWHAE, RAB33B, USH1C, ORC2, ATP5F1B, RFC4, NCOR2, VPS35, PTGES2, SRP68, DDX21, EIF2B4,
DOCK5, GTPBP1, EIF2B1, MAPK8IP3, G3BP1, STXBP2, GTF3C4, SNRPD2, URGCP, STK3, MED16, SGPL1, NDC80, HNRNPA0, LMNA, NR2C2, PUM1, EHMT1, EIF3C, VCP, EIF2B3, ZNF638, RAB3GAP1, RHEB, ARGLU1,
RNF32-DT, ILK, GRIN1, VAV2, UHRF1, SNAPIN, BRD2, CSE1L, SCARB2, DNM2, COPA, SNW1, ETV6, PRKAG1, ANXA11, MAPK3, PDZD8, PABPC1, SNX2, RBM45, PCBP2, HSPH1, MLEC, DSP, TAF5L,
RCOR1, ACOT11, HNRNPDL, STK24, MORF4L1, RACGAP1, UMPS, RAB11B, AIMP1, NUDC, RSF1, DNAJC10, GNPAT, KRT7, ATP6V1A, CSTF3, PDCD4, PTBP3, CCT5, CCT4, ELP1, YBEY, PPP2R1A, NRG1, NCAPD2,
KPNA1, GULP1, ERAP1, SLC25A3, CFL1, MAPK1, XPOT, SACK1H, RANBP2, KTI12, VPS4B, EXOC5, COPG2, RIMS1, ACSL3, SNX3, PLEKHA7, TMPO, EEF1A1, THOC1, PIN1, HSPB1, PUM2, PKM, LARP4B,
HDAC6, CPSF7, CPSF4, CASK, DDX5, RABL3, SEC23A, BCL7C, MSH2, CD9, SF3B2, TARDBP, IVNS1ABP, MLKL, ADD1, SEH1L, AKAP8, ZC3H15, BCCIP, ATP6V1C2, KRAS, PDPK1, PPP1R7, ATP6V0D1, SLC25A33,
SNRPA, ILF3, VPS16, RAB7A, ANXA4, PDS5B, GATAD2A, PRKCSH, CTNNB1, PRKAB1, VPS51, HDAC2, USP10, IQGAP2, NUCLEOLIN, VPS36, LGALS3BP, CCT2, CSNK1A1, PLIN3, COPE, SKP1, WIZ, SAR1A, PSMA7,
MYCBP2, SMC1A, IQGAP1, FANCI, RPS6KA4, TUBG1, RPS13, PSMC4, DLST, HNRNPUL1, MATR3, RFX1, ANXA7, PCF11, ANXA3, CHD7, HSPA1B, AIDA, DUSP23, RSU1, TUBB, INTS12, EIF2B5, DHX9, EIF3A,
MYO1E, CCT7, ALDH1B1, ATP6V1C1, PPFIA1, COPS3, SNX4, ZNF326, MAP2K2, CTTN, NUMA1, PIK3R1, RRAS2, GOSR2, CLTC, ARHGAP1, ADAM17, LAMB2, FLII, DDX17, SCAMP1, CAD, ITGB4, HNRNPA3, SRSF7,
RFC2, DDX19A, TP53, BUB1B, RPL27A, NIPSNAP2, MTOR, EPRS1, HLA-A, NSUN2, MVP, FIP1L1, AGK, EPCAM, EIF2D, SGK3, EBNA1BP2, POLR1C, PPP5C, SUPT16H, RPL7, SRSF11, ANXA2, SMARCA4, STK33,
PSMD2, PWP1, PPIA, CDC16, KIF11, SCFD2, RPL15, SPR, EXOC1, GANAB, TLN1, PAXIP1, USP11, NIPBL, NUP37, IPCEF1, PDCD6, KTN1, STK4, CANX, CYFIP1, ERCC6L, STK10, VTI1A, PFKM,
DNAJC13, EXOSC10, BRD7, CHD3, TAF1, KIFBP, OLA1, STOML2, EEF1G, KCTD6, ACOX1, RAB1A, RAC2, HACD3, RHOC, GAK, CPSF1, CAPG, THRAP3, RPL10A, SRSF6, ATP6V1B2, ARF5, CHMP2A, ACIN1,
ERGIC1, POLR2E, KRT10, YWHAQ, KLC1, TSG101, SHC1, HTATSF1, SUMO1, MPP2, CDK12, GLYR1, ELMO3, MED12L, DDB1, SF3A1, EHD4, RUVBL1, ERAL1, DLAT, RAP1A, BCAS2, NET1, EIF4G2, VAMP8,
SCFD1, EEA1, EIF3D, SF3B4, CDK5, CCDC136, VPS26A, GNA11, SIPA1L1, RPL3, FGD4, NUDT4, EIF3E, RPL23, CTNNA1, ARID1A, FUS, TRIP12, EXOC4, SF3A2, MTA2, SRSF4, TPD52, CNOT3, VPS18,
SYK, EPPK1, SERPINB12, SRSF2, PLEKHF2, HNRNPL, SEPTIN9, EHD1, ACACA, DCTN3, HSPD1, KDM1A, PSMC2, PELP1, ACADVL, EIF3H, YEATS4, DDX19B, GNL3, SNRNP70, FLNB, PSMC6, KRT5, LIMA1, NFKB2,
GTF3C1, CTNND1, LGMN, RBMX, AP3S1, MX1, AGPS, RMND1, PSMA6, PELO, SENP3, NSMCE3, IDS, HNRNPA2B1, SMARCA5, YWHAG, CNN2, RPL14, GATAD2B, DDX1, RPL13, HNRNPF, BCLAF1, CUL1, FLG2,
EIF4A3, HNRNPK, TFRC, PCNT, UPF2, TUBB1, PURA, RIF1, CHRM1, ZW10, PLEKHH1, HUWE1, KRT6B, TUFM, EPS8L3, ARHGAP35, MCM2, CAMK1D, LAS1L, STX12, FBXO45, ACTR1A, RANBP17, SNX1, SLC25A5,
AP2M1, WDR33, ILKAP, IK, AP2B1, CNOT9, TMED2, EIF4B, SNRPD3, ATG7, RAE1, EPS8, MYC, RAB23, SEPTIN11, IST1, CHEK1, SEPTIN7, RPSA, DGKK, RBM39, RPL7A, XPO5, SNX5, EZR,
CCT6A, TWF1, DCD, TBKBP1, WDR5, MBD3, STEAP3, CHRM2, BLOC1S5, UCHL5, MDN1, CHRM4, EDC4, PRKDC, TTC39B, TNFAIP2, SRP72, TMOD2, KRT80, PRKAB2, RAPGEF4, YTHDC2, PTBP1, PRKAG2, RBM10,
XIAP, YWHAH, NUP93, MAD1L1, PRDX1, DPF2, RAB14, PRPF3, GOSR1, TAP2, JUP, NUDT21, VSNL1, PDS5A, STX18, HNRNPA1, KIF27, SNRPA1, POLR1A, RAB2A, GIGYF2, ARF6, RAB5C, PRPF8, ANAPC2,
MRE11, PTPN13, SLC25A1, GYS1, RAB18, SNRPB2, SEC24C, PARP1, AKT1S1, RPS15A, PFKP, NEDD4, SFI1, DDX23, DNMBP, ZWINT, RABEP1, MARK4, DDX39B, COMMD3, GRIN2A, PTEN, SMAD2, PLLP, KRT19,
ARF3, SQSTM1, CSK, TMOD3
